# regulation of linear element maturation

Organism: Candida parapsilosis CDC317
Source: Gene Ontology annotations
Aspect: biological process
Evidence codes: IEA electronic annotation

Any process that modulates the rate, frequency or extent of linear element maturation.

Genes annotated directly (1):
- CDC28 (cyclin-dependent serine/threonine-protein kinase): acts upstream of or within, IEA

Identifier: GO:0062123
Parent terms: is a regulation of chromosome organization; is a regulation of linear element assembly
Regulates: regulates linear element maturation
